Disease: B-cell lymphoma
Species: Mus musculus
Database: Rat Genome Database disease ontology annotations
Description: A non-Hodgkin lymphoma that has material basis in B cells.
Identifier: DOID:707
Synonyms: B-cell lymphocytic neoplasm; B-cell lymphomas; B-Cell Non-Hodgkin Lymphoma, Somatic; B-cell non-Hodgkins lymphoma
Parent terms: is a non-Hodgkin lymphoma; is a leukocyte disease
Child terms with annotated genes: mantle cell lymphoma (18); marginal zone lymphoma (8); follicular lymphoma (21); lymphoplasmacytic lymphoma (7); B-lymphoblastic leukemia/lymphoma (109); large B-cell lymphoma (61); mature B-cell neoplasm (194); Lymphoma, AIDS-Related (5); JOINT CONTRACTURES, OSTEOCHONDROMAS, AND B-CELL LYMPHOMA (1)
Further genes annotated only to more specific terms: 309
Evidence codes: IAGP association of genotype and phenotype; IDA direct assay; IMP mutant phenotype; ISO sequence orthology

Genes annotated directly (26):
- Abcg2 (ATP binding cassette subfamily G member 2 (Junior blood group)): susceptibility, ISO PMID:21918980
- Aicda (activation-induced cytidine deaminase): IMP PMID:17251349
- Bcl2l2 (BCL2-like 2): disease progression, IMP PMID:28094768
- Bcl6 (B cell leukemia/lymphoma 6): ISO PMID:11821949
- Blm (Bloom syndrome, RecQ like helicase): ISO from ClinVar PMID:17576681
- Brd2 (bromodomain containing 2): ISO PMID:14563639
- Btk (Bruton agammaglobulinemia tyrosine kinase): treatment, IMP PMID:25662332; ISO PMID:28348046
- Cbx7 (chromobox 7): IMP PMID:17374722
- Cd40 (CD40 antigen): ISO PMID:20616215
- Csf2 (colony stimulating factor 2 (granulocyte-macrophage)): treatment, IDA PMID:8469286
- Csf3 (colony stimulating factor 3 (granulocyte)): ISO from CTD PMID:11042651
- Eaf2 (ELL associated factor 2): ISO from CTD PMID:20564326
- Ezh2 (enhancer of zeste 2 polycomb repressive complex 2 subunit): IAGP from MouseDO | severity, IMP PMID:23982173 | treatment, ISO PMID:29456795
- Il21r (interleukin 21 receptor): ISO PMID:11821949
- Jak3 (Janus kinase 3): ISO from CTD PMID:24837469
- Kat5 (K(lysine) acetyltransferase 5): severity, IMP PMID:17728759
- Lgals1 (lectin, galactose binding, soluble 1): ISO PMID:16733672
- Mir143 (microRNA 143): ISO from CTD PMID:17892514
- Mir145a (microRNA 145a): ISO from CTD PMID:17892514
- Nras (Nras proto-oncogene, GTPase): ISO from CTD PMID:14633661
- Plaa (phospholipase A2, activating protein): ISO from ClinVar PMID:16199547
- Ptgs2 (prostaglandin-endoperoxide synthase 2): ISO from CTD PMID:14654083
- Ptpn1 (protein tyrosine phosphatase, non-receptor type 1): ISO from CTD PMID:24531327
- Stat5a (signal transducer and activator of transcription 5A): IMP PMID:27018255
- Tnfsf8 (tumor necrosis factor (ligand) superfamily, member 8): ISO from CTD PMID:9058727
- Tnfsf9 (tumor necrosis factor (ligand) superfamily, member 9): IDA PMID:10202049
